microRNA set: Homologous recombination
Species: Homo sapiens
Database: miEAA, miRPathDB KEGG mature

microRNAs (1):
hsa-miR-5571-3p
